# Mitf (melanogenesis associated transcription factor) (part 1 of 2)

Organism: Mus musculus
Source: TFLink, small- and large-scale evidence

Targets (4008):
Rhoc, Slc68a1, Slc2a2, Rchy1, Pnpla2, Ccdc59, Gtf2ird2, Rps7, Sacs, Maf1, Polr3gl, Agfg2, Ruvbl1, Lratd2, Wwp2, Rnf185, Chmp6, Ppp4r3b, Pus1, Smad1, Tmem62, Mtnd2, Smarcad1, Eif5a2, Cds1,
Vti1b, Pisd, Tfpt, Trim44, 2310022A10Rik, Dcstamp, Pet100, Asb1, Cnst, Stx6, Mapre2, Hmgn2, Ywhaq, Snrnp27, Dennd4b, Stxbp1, Them4, Zfp341, Tmc6, Fkbp1a, Snapin, Taf6l, Pigl, Eps15l1, Golgb1,
Ggact, Luc7l2, Scrt2, Clcc1, Otub1, Dnai2, Fubp3, Katnal1, Fancc, Timm13, Casp9, Prickle1, Ireb2, Mrpl39, Zng1, Capza2, Myef2, Gcn1, Fam168b, Cep63, Hnrnpdl, Nelfa, Pcbp1, Arrb1, Vps45,
Usp34, Psmg4, Hnrnpll, Vrk3, Ttc14, Mob3b, Dcp1b, Mafb, Nckap1l, Thoc6, Wdr13, Atp5po, Edem2, Pusl1, Tbp, Cep41, Tnpo3, Rad23a, Nek9, Orc3, Mrtfa, Slc35a3, Ubtd1, Morf4l2, Tsn,
Chkb, Spag1, Fam171a1, Angpt1, Serac1, Cnbp, Atp5mg, Vps9d1, Washc1, Dhrs13, Zfp623, Heatr6, Srfbp1, Vps28, Msto1, Trnp1, Cfdp1, AW146154, Fut7, Mmp27, Supt16, Sprtn, Clec4a4, Septin9, Srebf2,
Pebp1, Clta, Crybg2, Laptm4b, Rad51ap1, Pbld2, Exoc3, H2bc7, Eid1, Dus1l, Rtn2, Stat6, Ints5, Ak9, Usp32, B4galt7, Rdh14, Stx8, Slc45a4, Pofut2, Cpsf3, Slc39a14, Iffo1, Adck5, Nme1,
Zfyve1, Mgl2, Myb, Gm20449, Arhgef2, Clint1, Bfar, Gpc2, Pcbp2, Slc38a1, Sh3bp5, 3110001I22Rik, Sec11c, Mtrf1l, Sugct, Ppt1, Calm1, Slc17a9, Tti2, Tbc1d19, Rcbtb1, Txndc12, Cacybp, Afdn, Icam2,
Arf1, Lrrc14, Pccb, Xkr8, Vac14, Lef1, Ube2g2, Ddx24, Nsfl1c, C1qc, Tollip, Ak6, Larp1, Srgap3, Lrrc59, Gemin7, Ssr1, Chmp1b2, Ezh2, Nt5dc3, Atrnl1, Maip1, Atxn3, Ly96, Mcoln1,
Gulp1, Ankrd12, Entpd1, Dbp, Sart3, Pgm2, Bbof1, Rbks, Tsnax, N4bp3, Tnpo1, Xpc, Tpra1, Gtf2a1, Galns, Nadk, Aamdc, Rpl27, Dnajc13, Ctbp2, Kdm8, Skic3, Dhrs7, Srpk2, Tmem131,
Klhl20, Zdhhc6, Slc33a1, Zfp595, Cul4a, Eef2kmt, Kpna4, Slc66a1, Ldlr, Sik3, Cenpb, Tmbim4, Srsf10, Adnp2, Fads6, Zfp959, Lztfl1, Ubc, Nop56, H1f4, Fem1b, Cyth1, Ogdh, Creld2, Alyref,
Maf, Ski, Amz1, Mettl13, Synj2bp, Vdac3, Sypl1, R3hdm2, Zbtb7a, Tent5d, Eif4a2, Arl8b, Aldh18a1, Mafg, Leng8, Ash2l, Tyr, Unc119, Fbxo22, Plaa, Apoo, Alkbh5, Stat3, Trp53rkb, Kifbp,
Ccdc51, C2cd5, Psmb10, Slc35g1, Prss36, Mt1, Iscu, Erh, Cnksr3, Phf3, Hmgxb3, Csf2rb, Mccc2, Zpbp2, Cops8, Pcnp, Zscan26, Tfip11, Slx4ip, Nkpd1, Il6, Eef1akmt3, Kat5, Srrt, Rac1,
Cfap97d1, Erlin2, Bhlhe40, Mvb12a, Dph1, C3ar1, Hnrnpl, Gm10722, App, Rheb, Ttc39a, Zbtb4, Mga, Lclat1, Lrrc24, Dguok, Ctdp1, Fitm2, Myl4, Tmem126a, Mcm3, Dnaaf19, Zmynd8, Trir, Ctsa,
Wasl, Gga2, Cops2, Baz1b, Fbrsl1, Gm28047, Ddhd2, Trappc6b, Kdm4c, Bclaf1, Clec10a, Raf1, Pfas, Ltbr, Eif5b, Aup1, St3gal3, Manbal, Parvb, Snx1, Cnbd2, Pmel, Wdr74, Lrba, Raver1,
Gins3, Ints9, Ube2n, Qrich1, Zcrb1, Rnf227, Aspscr1, Tma16, Plpp1, Parp2, Erg28, Ppp1r15b, Mms22l, Nudcd2, B3gnt2, Syngr4, Lars1, Rif1, Slc20a1, Snx8, Srp68, Cand1, Zfp382, Nek7, Hemk1,
Srebf1, Ppfia3, Uqcc6, Ncln, Cyp4v3, Rad9b, Sgtb, Slc25a25, Mpnd, Sike1, Sec22b, Pdrg1, Xrra1, Cdc25a, Gmpr, Haus6, Naa12, Hacl2, Psmg3, Mtch2, Ado, Pals2, Inpp4b, Cd180, Atp6v0d2,
Cic, Mcrip1, Efcab14, Mrpl20, Tmem222, Rragb, Selenoh, Stag3, Ddx46, Klf10, Bcl3, Spaca6, Crk, Slc25a36, Atp2a2, B3gat3, Dgki, Spring1, Myl6b, Pdhb, Exosc1, Klhl28, Vegfb, Gnpnat1, Stx18,
Impdh2, Smim3, Mrps31, Mrps15, Xrcc5, Nudt9, Gak, Zfp28, Mmp17, Fyttd1, Mrpl58, Tacc3, Wtap, Slc15a4, Mettl22, Sat1, Cnot10, Grina, Nol11, Hat1, Zfp386, Otos, Ddx17, Lsg1, Ythdf2,
Cd47, Polr3d, Ipp, Atpaf1, Ints12, Gm42878, Rbbp5, R3hcc1l, Zdhhc16, Polr1b, Smg9, Gstcd, Polr3a, Eif3g, Ddx55, Rbm48, Rab21, Aldh3a1, Nhlrc2, Hdgf, Smarcc1, Tatdn1, Dpy19l4, Washc2, AA474408,
P4ha1, Nabp1, Cdc50a, Zfp142, Gas2, Rpl26, Trip13, Pax4, Dnajc2, Wdr75, Msh6, Ebna1bp2, Mepce, Ubn1, Fancb, Rad54l, Ubxn4, Ddn, Fntb, Srp19, Snx32, Hdac8, 2210016L21Rik, Eno2, Galc,
Mtmr3, Denr, Camk1, Gpalpp1, Fam53c, Hscb, Kpna3, Ubtd2, Fryl, Trappc3, Pelo, Psmd12, Eif1ad, Kcng3, Gtf3c4, Rragd, Psma2, Plekha3, Ndufc2, Prmt3, Alg1, Ptrh2, Meig1, Gtf3c5, Map2k7,
Tex10, Ufm1, Crtc1, Wwp1, Trappc14, Qtrt1, Abcf2, Ankfy1, Ccnl2, Rbm17, Frg2f1, Gzmb, Slc23a2, Nceh1, Hmgb1, Snap29, Capn2, Sdf4, Grsf1, Rraga, Per2, Emg1, Pcyt2, Bcl2l1, Bub3,
Ankrd13c, Foxred2, Zyx, Ap1g1, Plekha4, Nup210, Ppp2r3d, Nsa2, Serpinb6a, Acap3, Cfp, Tnfrsf12a, Slc26a11, Gata1, Hsph1, Pus10, Gse1, Ints6, Sugp2, Ubxn11, Zbed4, Cmc2, Glt6d2, Zfp652, C1qb,
Dnpep, Cgas, Zfp90, Tsr2, Sdhaf3, Tmem86b, Arl4c, Plppr3, Nploc4, Fpgt, Smc6, Ergic3, Nr1h3, Exosc4, B3galnt2, Nfkb1, Mrm1, Rassf1, Wipi1, Znrf3, Qtrt2, Il9r, Clcn7, Prdx1, Hspe1,
Alg5, Micu1, Pik3cg, Rusc2, Ypel4, Gen1, Catsperg1, Arhgap45, Arfgef2, Mrpl41, Tex9, Pdp2, Gsto1, Glce, Gimap8, Btk, Adar, Psmd3, Pip4k2c, Kdm1a, Ddx20, Sumf1, Rnf6, Stk25, Fcho1,
Borcs5, Txnl4a, Tbc1d17, Cib1, Dap, P4ha2, Garin5a, Banp, Poglut1, Rita1, Snrpa1, Zfand5, Tmem232, Dstyk, Trpc4ap, Tmem273, Xrn2, Ccdc87, Osbpl1a, Prpf39, Rest, 9430015G10Rik, Ttll5, Mcph1, Grin1,
Fam227b, Ddt, Glod4, Trim32, Cstb, Ppib, Necap2, Exoc8, Lmtk2, Rab32, Spry1, Trim56, Dpysl2, C8g, Rrp1, Lzic, Chid1, Cd40, Lrrc47, Ssbp1, Bod1l, Spdye4b, Rpia, Prdm15, Myo19,
Fgfr2, Tubgcp4, Tbc1d16, Swap70, Synj2, Cd300lf, Akap10, Dnase2a, Abhd4, Prelid2, Rab6a, Scamp3, Ssh2, Tpp1, Atxn2, Ogfod2, Mnat1, Fan1, Lrrc42, Aloxe3, Cracd, Elovl1, Calm2, Rbm4b, Aurkaip1,
Idua, Spdl1, Cystm1, Mtf2, Hnrnpa2b1, Ralb, Taok3, Ciz1, Dennd1b, Rasgrp1, Gstz1, Txnl4b, Gm5617, Trip4, Tsen15, Gm26938, Nucb1, Rpl22, Dcaf10, Ncoa6, Zfp276, Tmem217, Prrc2c, Fbxl4, Rcl1,
Ulk2, Vps13b, Dhps, Phf12, Tmem41b, Tnfaip8, Mff, Kxd1, Gpr180, Naa40, Zfr2, Wdr25, Ankrd17, Peak1, Rbbp6, Dnajc3, Espl1, Rab7, Mpv17, Gin1, Eef1b2, Xpnpep3, Msantd2, Smpd1, Wdfy1,
Hs1bp3, Ropn1l, Cenpt, Erp44, Atp6v0b, Ap4e1, Pcmtd1, Tspyl2, Hsd17b12, Slc66a2, Smim30, Nudt5, Il6ra, Pik3ip1, Eif1a, Mfsd2b, Styxl1, Aff4, Eefsec, Gapdh, Seh1l, Tspan32, Cd53, Pdcd2l, Ric8b,
Ubxn6, Tbc1d24, Brox, Cd68, Ddx18, Tom1, Agk, Rad52, Hcfc2, Nfkbib, Lars2, F2r, Neu3, Zfp568, Pradc1, Tal1, Jtb, Mrpl18, Brd9, Pnpla7, Degs1, Lgals8, Slc38a12, Irak1, Mtch1,
Pms1, Ppp3ca, Hmox1, Slc25a5, Nkapd1, Atg3, Hectd2, Mon1b, Itga4, Mtmr2, Dffb, Mycbp2, Pex1, Anapc2, Herc1, Ngrn, Lrriq3, Pip4p1, Asxl1, Pgam1, Scly, Ncf2, Pgm1, Iah1, Echs1,
Ndufv3, Cdk7, Keap1, Hnrnpab, Pygl, Usp30, Ndufb8, Tfeb, Vgll4, Cep162, Golga1, Chka, Chek2, Pabpc1, Gtpbp6, Setdb2, Rnf166, 1600014C23Rik, Vmp1, Agpat2, Gga3, Ptpa, Zfp64, Aida, Ccdc171,
Vrk1, Cpne5, Asl, Arsa, Arf3, Cfap57, Rpl10, Aldh9a1, Tmcc1, Tfrc, Dynlt2b, Aldh2, Tmem256, Inpp5k, Kdm3b, Acot13, Ube2v1, Nktr, Sema3b, Gm973, Ambra1, Cacul1, Polr3b, Prkag1, Psma6,
Aif1, Polr3h, Havcr2, Mlkl, Snx16, Wdr59, Ntan1, Vps4b, Gtf2h1, Uhrf2, Cux2, Rnf115, Ywhah, Myc, Tram2, Ptcd2, Grb2, Atg5, Atp6v1d, Cdk12, P2ry10b, Usp16, Ezr, Sft2d2, Nat10,
Tmem39a, Ccs, Polr1d, Add2, Xylb, Rps6ka3, Cltb, Tut7, Ist1, Sgta, Nars2, Tmem147, Mrto4, Atp6v1g1, Ciao3, Nol4l, Hcfc1r1, B2m, Commd8, Dhrs11, Cad, Hsd11b1, Ly6e, Asrgl1, Mios,
Gm28043, Hs2st1, Bnip3, Nle1, Arhgap23, Hacd1, Mamdc4, Ncoa4, Kif2a, Flywch1, Prex1, Epg5, Lat2, Ssbp3, Puf60, Tipin, Paics, Tmem144, Psmb2, Zfp553, Zbtb7b, Alkbh7, 1810010H24Rik, Spaca9, Traf7,
Gm43552, Spata1, Thumpd2, Atf5, Glyr1, Mrps27, Ptgr2, Lcp1, Anks3, Btbd7, Klhdc2, Cep70, Mdm2, Efcc1, Mtmr9, Scamp4, Fig4, Rgs18, Trbv1, Alkbh2, Stag1, Dnaaf1, Dock11, Chrna7, Pheta2,
Tob2, Prkce, Exoc2, Coro1a, Rpl37, Sec61a2, Rnmt, Clasrp, Isoc2a, Rfc2, Gpd2, Zkscan1, Hacd3, Itpr3, Adamts10, Zeb2, Rbsn, Chfr, Slc11a1, Tmem258, Taf12, Hectd3, Paxip1, Hmgxb4, Mafk,
Ewsr1, Gm7008, Slc41a1, Mcl1, Ankrd46, Vps25, Igfbp4, Akt1s1, Dram2, B9d2, Axdnd1, Ak8, St13, Camk2d, Mtg2, Snx13, Rreb1, Rbx1, Nipsnap2, Nvl, Ifrd2, Sash3, Usp6nl, P2ry14, Tmem69,
Mrpl45, Max, Plscr2, Togaram1, Ddx54, Zbtb25, Mrpl3, Rapgef3, Gm5150, Fadd, Osm, Prkcsh, Wrap53, Rtraf, Gm10160, Plin2, Dnajc7, Rnasel, Nop14, Stoml2, Dsn1, Clcn2, Tcf24, Meis3, Kcnn4,
Napa, Atf7ip, Stxbp4, Slc41a2, Gm29427, Clptm1, Slc45a2, BC024978, Slc2a3, Npc1, Wdr90, Sdhc, Coq7, Crtc2, Psap, Cd2bp2, Srd5a1, Urod, Surf6, Isca2, Drd1, Efcab8, Hoga1, Gpr137c, Prelid3a,
Dcun1d4, Tex264, Tmem229b, C730034F03Rik, Hmgcl, 4930503L19Rik, Mapk6, Il21r, Pm20d2, Cul9, Trp53inp1, Xrn1, Exo5, Tnip2, Atl3, Ddost, Mrpl44, Mtx1, Gm3625, Pfkfb2, Kpnb1, Ciapin1, Sf3a2, Dpf2, Vapa,
Lats1, Trbv23, Zfp563, Gm10719, B4galt1, Macroh2a1, Ighmbp2, Hnrnpu, Pdcd5, Dusp4, Apex1, Flt3l, Gm10384, Npr1, Gimap6, Fgd2, Get4, Mettl5, Tmsb10, Fasn, Jkamp, Daglb, Rpl3, Trnau1ap, Esco1,
Rrp1b, Kctd13, Kcnu1, Kcnh6, Klhdc1, Thap4, Thap7, Cwc25, Ap3m1, Cpa3, Fuca2, Atp5pb, Alyref2, Aurka, Ankhd1, Ext2, Psmd8, Tbxas1, Grk4, Otud7b, Kif2c, Dcaf6, Wdr12, Ccdc134, Slc9a4,
Rlf, Atg4b, Atxn7l3, Wdsub1, Oprd1, Lmbr1, Cebpa, Acd, Aasdh, Eid2, Washc4, Tmem208, Ppp1r13l, Scn1b, Stat5a, Kif9, Uqcrq, Mmadhc, Cnih4, Vps37b, Ccser2, Slc25a40, Atpaf2, Nanos1, Hpf1,
Sema4b, Rbm7, Mindy1, Mrpl49, Cisd1, Pdlim4, Mcm7, Zranb2, Frs3, Cap1, Morf4l1, Zswim8, Twnk, Secisbp2, Slc39a11, Ninl, Lss, Tnfsfm13, G6pc3, Ms4a6d, Lnpk, Atic, Ctsk, Dok2, Ttll4,
Smarcd1, Rev3l, Ccdc38, Srrd, Dnmt3b, Jade3, Taf1b, Clic4, Mfap3, Sec24a, Sir2l1, Trmt10a, Clk4, Pbrm1, Rmnd1, Cox11, Acad12, Ube2d2a, Cited2, Letm1, Ifnar1, Pdcd2, Tmem175, Rab40c, Agtpbp1,
Srek1ip1, Ntn3, Ctcf, Atp5f1d, Tbpl1, Srd5a3, Ssmem1, Tmc8, Arsg, Krr1, Ypel3, Arhgap26, Iftap, Ppid, St6galnac6, Fam219b, Txndc5, Glrx3, Slc39a8, Nhlrc3, Alg3, Gpatch8, Nelfb, Snrpb, Mfsd11,
Tbc1d1, Batf, Zfp148, Ncapg2, Pten, Ten1, Srsf11, Odf2, Dmwd, Mblac2, Nek6, Itgb1bp1, Slx4, Ubr3, Usp20, Smurf1, Fam216a, Eml2, Hinfp, Gtf2h2, Tbk1, Tm9sf2, Ppp3r1, Ndufa6, Uchl5,
Birc3, Iqsec1, Il1rl1, Nras, Bckdha, Uspl1, Vps35, Rapgef1, Nup133, Sod2, Fbxw7, Trib2, Hsbp1, Arl2, Dad1, Lonp1, Psen1, Tsc22d1, Rbm34, Prpf38b, Stxbp3, Tph1, Obi1, Sil1, Kcnab1,
Alg11, Smim8, Rnf8, Avl9, Drg1, Arid1a, Kdm2b, Ctu2, Zfp871, Ccdc22, Ano6, Kctd6, Tsc1, Dctn2, Azi2, Dusp1, Ddx1, Pitpnb, Rexo4, Gtse1, Cep295, Gm10717, Tlr4, Uba5, Net1,
Usp36, Psme3, Hspa4, Mapk3, Zfp768, Wbp4, Arhgap25, Mtrr, Sptlc2, Agpat3, Ndel1, Polr3c, Piwil4, Nedd1, Btbd10, Rcor2, Tcf25, Ccnd3, Sigmar1, Clcn5, Acaca, Akap11, Gpr55, Mogs, Nudt1,
Zfp770, Mrps34, Ccdc191, Retreg2, Tmed7, Nme2, Mtg1, Zc3h4, Sumo3, Fchsd2, Gm9776, Cybrd1, Carmil1, Map3k7, Fau, Prpf6, Stmn1, Gpx4, Iqce, Tial1, Rnf130, Crlf3, Phb2, Nfs1, Uqcc3,
Tnni2, Dbr1, Pex12, Ddx56, Ecd, Depdc1a, Mcm3ap, Rubcn, Capzb, Mpi, Cnnm2, Nsun4, Fxyd5, Tnfsf8, Lsm5, Wipf1, Slx1b, Cd63, Spg11, Alg9, Pign, Ubap2, Wiz, Tasp1, Sde2,
Klhdc4, Tdrd3, Slc25a43, Pcx, Gdi2, Rnft1, Cdc123, Me2, Ppil4, Prxl2b, Ctc1, Birc5, Apba1, Cops4, Acbd6, Pax6, Prkar2b, Trmo, Ccar1, Nfx1, Rpl34, Ipo7, Rpusd2, Zfp36l2, Nol9,
Vamp1, Psmc2, Nuf2, Ppm1a, Hspa5, Mcee, Nagpa, Commd7, Carinh, Patz1, Fzd7, Poc1b, Nolc1, Lpcat3, Snx5, Amn1, Spp1, Kif16b, Mettl26, Wars1, Khsrp, Hipk2, Cgrrf1, Rcc1, Tbc1d22b,
Tor1aip2, Ppp4r3a, Dagla, Rpl13a, Slc39a9, Fam151a, B3galt5, Hyou1, Il7r, Rps6ka4, Drc3, Tfam, Phf20, Cmtm7, Il4i1, Fbxl19, Sdhd, Stk4, Phospho1, Myo5a, Zfp12, Mthfd1, Rbm15, Exoc5, Mia2,
Rrp12, Uck2, Top6bl, Dmac1, Shcbp1l, Lilrb4b, Rc3h1, H3c2, Zfp346, Spink4, Midn, Mims1, Tars1, Mak16, Rabif, Rnf14, Spry2, Nol8, Cyp1b1, Map2k1, Noc2l, Amz2, Asap1, Dis3, Ttc39b,
Ilkap, Cyc1, Pld3, Cnot8, Rhog, Prr12, Echdc1, Ccne1, Ip6k1, Ttc1, Ubr5, Eme2, Mplkip, Cdc42, Cbr4, Lzts2, Slf2, Slc35b4, Epn1, Grn, Gna15, Pafah1b2, Gas7, Zscan22, Actr3,
Evi2b, Susd6, Fcgr3, Flad1, Zfp11, Ccdc86, Cfap45, Rpl19, P4hb, Chchd2, Taok1, Ndufa3, Osgep, Atad2, Rnh1, Timm9, Ercc6l2, Selenos, Hes1, Kctd12, Traf3ip3, Rps6kc1, Cab39l, Nedd9, Ttll11,
Commd9, Gpr146, Cuedc2, Prpf3, Nans, Wdr45b, Dok3, Eml4, Nacc1, Pik3r5, Tmem214, Tubgcp2, Gnas, Lrpprc, Mtss1, Wbp2, Ilk, Odf2l, Dolk, Cds2, Fam76a, Itih5, Slc39a6, Wdr77, Renbp,
Marchf8, Gatc, H2-T24, 4833439L19Rik, Mob1a, Dusp18, Gdpgp1, Zmpste24, Ndufs3, Gsn, Cabin1, Herpud1, Cbll1, Eftud2, Rab3gap2, Gemin4, Urb2, Shfl, Trex1, Meis1, Dtwd1, Cplane1, Mrps6, Akr7a5, Trip12,
Cdiptos, Vps11, Dcaf13, Dnajc19, Per1, Gtpbp10, Prc1, Rcbtb2, Ccdc126, Naa30, Rccd1, Sh2b1, Tor1aip1, Mapk7, Rufy2, Hps1, Csf2rb2, Yipf2, Rrn3, Ap2m1, Matk, Aftph, Crebl2, Ndufb9, Rtel1,
Caap1, Ndufa5, Ttc21a, Zrsr2, Dis3l2, Sp100, Tbl3, Tbc1d14, Hif1a, Alg12, Zfp809, Ppp1r8, Bscl2, Pdcd6ip, Anapc10, Mdh2, 6430548M08Rik, Nsd3, Klf16, Cks2, Slc7a6os, Smarce1, Cacng2, Arsk, Ago3,
Atp5mc2, Dcaf8, Ube2ql1, Fbxw5, Slc10a7, Lrmda, Ptdss2, Mdh1b, Mrpl21, Atosb, Txndc9, Irs2, Mettl25, Mylip, Yars2, Tmem156, Elk4, Cstf3, Atr, Glo1, Cdyl, Ndrg1, Nlgn2, Sgo1, Ostm1,
Abhd17b, Dot1l, Spag9, Rfx2, Clec5a, Eef2k, Adgre4, Taf3, Minpp1, Ndufab1, Acss2, Oser1, Usf1, Ccl6, Tmem33, Siral2, Myo1b, Trmt112, Fam3c, Cst3, Rab27a, Tufm, Smg5, Samsn1, Hes6,
Scaf8, Cmtr2, Ldb1, Sap30, Rad1, Mfhas1, Mrm3, Tgfbr1, Hint3, Cpox, Ift56, Klf3, Piezo1, Rfc1, Atp6v1b2, Eif3a, Dusp12, Smim14, Selenok, Nup188, Coro7, Ippk, Bahcc1, Sppl3, Taf8,
Znrf2, Soat1, Rpl23, Dynll1, Pknox1, Mphosph10, Dnajb4, Ncbp2, Anxa4, Acad11, Zpbp, Mrpl16, Gpx1, Zc3h11a, Dgkz, Zbtb45, Mxd4, Lman2, Mrps21, Bms1, Pla2g15, Sgk3, Pim3, Gm26920, Poln,
Abcc4, Ctsl, Dennd6b, Mrpl36, Ankle2, Comtd1, Rps27a, Zfp507, Adh5, Tmem120a, Txnl1, Rangap1, Eif4a1, Zfp788, Bag5, Atp8b4, Ndufs1, Wdr7, Kansl1, Rrs1, Surf2, Rhbdd1, Ccdc62, Rai14, Mrpl53,
Atraid, Myh10, Sae1, Cct8, Calr, Tagap, Ywhag, Bmp2k, Birc2, Rab36, BC049762, Clnk, Lilra6, Zfp746, Smarca4, Drc8, Qsox1, Tcam1, Fbxo5, Mgat2, Dnajb12, Slc35e3, Opa1, Insr, Pcdhgc3,
Gmppa, Scaf11, Nhlrc1, Srf, Lamp2, Dph7, Ccdc66, Sec16a, Pomgnt1, Nr6a1, Pttg1ip, Mbnl1, Nopchap1, Lbhd1, Xpot, Ubb, Ssbp2, Fam171b, Cipc, Mideas, Stx16, Gnaz, Apbb3, Ap3b1, Atf6,
Hormad2, Zfp566, Dcaf1, AB124611, Epb41l4b, Eif4e, Hmbox1, Larp1b, Slc4a2, Taf9, Rpl9, Asb15, Atp6ap2, Acy1, Cenpp, Creg2, Tmem167, Drg2, Glrx2, Nckipsd, Nubp2, Zc3h15, Lrfn4, Rnf128, Zswim9,
Wsb1, Celsr2, Lix1, Serinc1, Zscan12, Cd200r3, Zfp946, Ttpal, Dhx35, Nabp2, Cdca3, Slc35b2, Pank1, Rnf170, Junb, Cc2d1b, Pfkfb4, 2610318N02Rik, Mgat4b, Acvr1b, Gtf3c3, Ctnnd1, Coprs, Rmc1, Hbs1l,
Abraxas2, Zfp607b, Unkl, Gclm, Nup54, Qki, Synrg, Ptprs, Chaf1b, Slc16a1, Anapc13, Nhp2, Plekhh3, Zc3h14, Timp3, Hspa9, Gm21738, Chtop, Slc29a1, Prorsd1, Fam78b, Mxi1, Naa38, Ap5m1, Stard7,
Nucleolin, Klhl18, Lin54, Ube2z, Nkiras2, Itsn2, Peli3, Irf9, Slc75a1, Surf1, Dus2, Tshz1, Trmt10c, Wdr70, Nsmce1, Ralgds, Zfp719, Prelid1, Atf2, Nptn, Tomm20, Tmem135, Kin, Fam149b, Tma7,
Utp14a, Zfyve28, Tlr5, Gna13, Gnb1, Zfp219, Zfp560, Zbtb24, Calr3, Fto, Klhl6, Epm2a, Ikzf2, Zfp638, Pcgf5, Ints11, B930094E09Rik, Rnf103, Ctla2a, Sgpl1, Rplp2, Rev1, Cdc73, Srrm2, Dnttip2,
Rhobtb1, Atp6v0d1, Rab11fip2, St7l, Stambpl1, Trappc10, Chmp2a, Ssna1, Nub1, Gm26620, B4galnt3, Selenoo, Anapc5, Dohh, Dyrk1b, Cbl, Pkn1, Tmem179b, Mlycd, Phactr4, Ggct, Brd3, Aar2, Nsl1, Tmem242,
Thrap3, Desi1, Mob4, Suco, Noa1, Crebrf, Mrs2, Pip5k1c, Nlrc3, Mpc2, Sirt2, Cd93, Slc26a6, Eeig2, Bad, Mrps18a, Mthfd2l, Ppm1d, Tmem140, Mlh3, Heg1, Arhgdib, Sra1, Zfr, Arap1,
Ep300, Vps16, Pex3, Vcpip1, Fblim1, Saraf, Pxn, Plekha2, Epo, Osbp2, Ago2, Adpgk, Rufy1, Bglap3, Gtf2b, Tph2, Ift88, Pnkd, Atp6v1f, Ccnh, Tbccd1, Fbxo25, Slc6a6, Tbcel, Asb7
